Gene set: I1R(WBbt:0004745)
Species: Caenorhabditis elegans
Database: WormEnrichr library Anatomic Associations WormBase 2018
Set type: genes associated with an anatomical structure

Genes (19):
ceh-34, dkf-1, dop-4, flp-6, frpr-4, gfi-1, hlh-14, nlp-3, odr-1, pdfr-1, ric-19, rict-1, rig-3, tbx-2, tmc-1, unc-17, unc-32, unc-7, unc-9
